Organism: Homo sapiens
Source: DSigDB
Evidence: approved drug, ChEMBL activity

Targets (2):
- GMNN (geminin DNA replication inhibitor): Potency 11220.2 nM; Potency 26608.6 nM; Potency 18356.4 nM; Potency 4109.5 nM
- MAPT (microtubule associated protein tau): Potency 14125.4 nM

Compound: felodipine
